diphosphoinositol-polyphosphate diphosphatase activity
Rattus norvegicus, Gene Ontology annotations

Catalysis of the reaction: diphospho-1D-myo-inositol polyphosphate + H2O = 1D-myo-inositol polyphosphate + phosphate.

Identifier: GO:0008486
Synonyms: diphospho-myo-inositol-polyphosphate diphosphohydrolase activity; diphosphoinositol polyphosphate phosphohydrolase activity; diphosphoinositol-polyphosphate phosphohydrolase activity
Parent terms: is a pyrophosphatase activity
Child terms with annotated genes: inositol diphosphate tetrakisphosphate diphosphatase activity (2); inositol bisdiphosphate tetrakisphosphate diphosphatase activity (2); inositol diphosphate pentakisphosphate diphosphatase activity (4)
Aspect: molecular function
Evidence codes: EXP inferred from experiment; IEA electronic annotation; ISO sequence orthology; ISS sequence or structural similarity

Genes annotated directly (4):
- LOC134484128 (diphosphoinositol polyphosphate phosphohydrolase 3-alpha): enables, IEA; ISO
- Nudt11 (nudix hydrolase 11): enables, IEA; ISO
- Nudt3 (nudix hydrolase 3): enables, EXP PMID:9822604; IEA; ISS; ISO
- Nudt4 (nudix hydrolase 4): enables, IEA; ISS; ISO
